Transcription factor: TGIF2LY (TGFB induced factor homeobox 2 like Y-linked)
Species: Homo sapiens
Database: ChEA3 tissue library, retina
Content: genes co-expressed with the factor in samples of this tissue

Co-expressed genes (300):
CH17-223I5.1, IGLC6, KRT18P53, KRTAP9-10P, RP11-167H9.1, RP11-1O2.2, RP11-481K16.2, PUDPP3, RP11-196D18.2, RP11-244B22.7, RP11-414H17.2, RP11-576N17.6, RP4-800O15.3, LARP1BP3, CTD-2616J11.15, CDY17P, IGHV1-17, IGHV3-52, IGHVIII-11-1, IGKV2-36, IGLV3-31, RP11-473E1.1, RP11-493E3.2, RP11-69H14.9, RP5-905H7.6,
AC008746.9, RP11-12D5.3, IGKV2-19, OTX2P1, RP11-434D2.8, YRDCP3, OR4K16P, RP11-928F19.3, RP3-357I16.1, ELOCP15, ELOCP35, ELOCP8, LLNLF-191E4.2, RP11-17E15.1, ZYXP1, GAPDHP17, HCG19P, AC006548.26, KRTAP13-2, COX6B1P7, IGHVII-53-1, IGHVIII-67-4, PRAMEF29P, RP11-556I14.3, AC006335.10,
IGHV3-79, RP11-428G5.4, TOMM22P3, KRTAP23-1, KCNJ1, RP1-269O5.3, RP11-419M24.2, RP11-397D21.1, RP11-960H2.2, MRPS33P3, RP3-468B3.4, PRAMEF10, FAM166AP7, KIR2DL2, IGHV3-76, RP4-799G3.2, DEFB106A, CDY12P, CDY13P, RP11-93B21.1, CDY19P, OR7A11P, FRG2DP, RP11-719L21.1, WASF5P,
CTD-2060F24.1, OR5AP1P, IGHV3-38, RP11-564H18.1, IGLV3-17, AC004866.3, OR4A50P, IGHV3OR16-16, AC073465.2, OR10C1, OR2AP1, OR5M6P, AC005255.6, OR4A17P, OR1M1, BTF3L4P4, SSR1P1, RP11-137P24.5, EEF1DP6, OR4X2, RBMY1F, OR11H5P, OR7E8P, RP11-593F5.1, KRTAP20-3,
IL25, RP11-182E14.1, GRXCR2, TAS2R62P, RP11-158D2.1, PABPC1P9, RPL23P10, AGGF1P9, RP11-646E18.3, AK6P2, CTD-3187F8.15, MUCL1, OR2J2, RP11-285M22.2, RP11-589F4.2, CTD-2343P13.1, UBE2Q2P8, OR10D5P, RP11-740C1.2, ACE3P, RP11-6B19.3, ERICH4, USP17L23, RP11-529I21.2, OR10R2,
CTD-3020H12.3, MTND5P17, OR1S1, RP11-51L5.1, MRPL57P6, OR5AP2, OR5W1P, ABC7-481722F1.1, MTCO3P20, LINC02914, PANX3, PRAMEF8, OR2V1, MTHFD2P4, AF238380.8, MAGEB16, KRTAP16-1, OR56A7P, CTA-369K23.1, RP11-506B6.5, NIPA2P2, MAGEA1, OR4K12P, TXNL1P1, ATP5MC1P7,
RP11-796L2.1, OR51L1, RP11-415D17.1, OR11I1P, PRM1, RBPJP7, SPATA31E3P, DPPA3P2, OIT3, BCLAF1P1, CST11, OR2N1P, CTD-2008O4.1, CHIAP1, KRT73, CTD-2267G17.2, SPATA31F1, ELL2P4, RP5-1059H15.1, MAGEB6B, MTCO2P6, OR5AK2, REG1CP, OR52K2, RP11-93H10.1,
RPL29P2, CDCA4P3, SCGB1D4, AC013403.13, OR2H1, CTD-2355J17.2, RP11-332P22.2, IGHV3-36, IL36RN, KRT77, FADS2B, OR4C46, SLC17A2, PHKBP2, RPP40P2, RP11-96K14.1, PRAMEF15, SULT6B1, OR5D15P, DSPP, RP11-632K21.3, OR5F1, IGLV3-16, OR7A15P, RP11-638L3.2,
RP11-173M1.3, OR14I1, OR11M1P, RP11-93O17.1, OR13K1P, RP11-44I10.5, OR56A4, CAPNS1P1, OR5M5P, CDY22P, TAF9P1, TAF9P2, RP1-127L4.10, AQP8, AC019206.1, KRT2, SCGB1D1, UQCRHP1, VN2R9P, GS1-590J6.2, RP11-388G3.1, DDX53, PSMC1P6, REG3A, PRB3,
OR5B21, KRT75, TRAV12-2, OR51A8P, RP13-177J6.4, CYP4F9P, TOMM22P6, MTNR1B, RP11-217F16.1, RP11-294C11.9, AC005539.2, RP11-587P21.1, TP53TG3, VN1R68P, AC245015.1, AC009491.2, PRAMEF31P, OR7A3P, PRR13P4, TRAV8-1, PIGPP3, RPTN, RP11-294C11.11, SLC25A20P1, CYP4F2,
RCBTB2P1, RP11-536C10.20, NDUFS5P4, PRAMEF14, OR2T11, C9, OR7E97P, CYCSP53, RP11-321E2.5, OR11L1, IGHV3-29, GLYCAM1, CRP, SAXO1, PAXBP1P1, RFPL3, RP11-492C2.1, RBMY1A1, PA2G4P3, MTCO3P19, EDDM3B, RP11-287J9.1, RP11-69L16.3, RP11-272P10.3, RP11-1K3.1,
OR2H5P, RP11-296L22.7, OR5BD1P, KCNA10, CTB-10G5.1, ELL2P3, OR8A2P, AWAT2, RP11-1006G14.5, RP11-353J17.3, C10orf71, C22orf42, LACRT, MTCYBP15, DCAF8L1, TUBB8P6, GNPATP, OR2U1P, FRG2HP, OR10A5, OR6S1, AC010468.3, RETNLB, CTD-2350C19.5, AC098592.6
